# MYCBP

Organism: Homo sapiens
Source: Harmonizome dataset NURSA Protein-Protein Interactions
Set type: interacting protein
Association: protein-protein associations by co-occurrence of proteins in complexes recovered using IP-MS
Measurement: protein complex by immuno-precipitation followed by mass spectrometry

MYC binding protein. The protein encoded by this gene binds to the N-terminus of the oncogenic protein C-MYC, enhancing the ability of C-MYC to activate E box-dependent transcription. The encoded protein is normally found in the cytoplasm, but it translocates to the nucleus during S phase of the cell cycle and associates with C-MYC. This protein may be involved in spermatogenesis. This gene can be silenced by microRNA-22. Two transcript variants, one protein-coding and the other probably not protein-coding, have been found for this gene. [provided by RefSeq, Nov 2011] (NCBI Entrez Gene Database, 26292)

Genes (2):
OTUD4, ARFGEF2

Link: http://www.ncbi.nlm.nih.gov/gene/26292
